Organism: Rattus norvegicus
Source: TransmiR v3, ChIP-seq

Level 1: binding at a predicted promoter (2):
- rno-mir-122
- rno-mir-3542-1

Transcription factor: Tcf7l2 (transcription factor 7 like 2)
